# Charcot-Marie-Tooth disease type 2B

Organism: Caenorhabditis elegans
Source: Alliance of Genome Resources disease annotations
Evidence codes: IEA electronic annotation

A Charcot-Marie-Tooth disease type 2 that has material basis in heterozygous mutation in the RAB7 gene on chromosome 3q21.

Associated genes (1):
- rab-7 (Ras-related protein Rab-7a): implicated via orthology, IEA based on RAB7A (Hsa), Rab7 (Mmu)

Identifier: DOID:0110159
Synonyms: Charcot-Marie-Tooth disease, autosomal dominant, type 2B; Charcot-Marie-Tooth disease, axonal, Type 2B; Charcot-Marie-Tooth disease, neuronal, Type 2B; Charcot-Marie-Tooth Neuropathy, Type 2B; CMT 2B; CMT2B
Parent terms: is a Charcot-Marie-Tooth disease type 2; is a autosomal dominant disease
